Cortical layer cell, Brain
Mus musculus, CellMarker 2.0

Papers: Imprinted Cdkn1c genomic locus cell-autonomously promotes cell survival in cerebral cortex development. Nature communications 2020 (PMID 31924768)
Tissue: Brain
Condition: normal

Marker genes (2):
- Tbr1 (T-box brain transcription factor 1): experiment (PMID 31924768)
- Satb2 (special AT-rich sequence binding protein 2): experiment (PMID 31924768)
